# tubulin-tyrosine ligase activity

Organism: Canis lupus familiaris
Source: Gene Ontology annotations
Aspect: molecular function
Evidence codes: IEA electronic annotation

Catalysis of the reaction: ATP + detyrosinated alpha-tubulin + L-tyrosine = alpha-tubulin + ADP + phosphate.

Genes annotated directly (1):
- TTL (tubulin tyrosine ligase): enables, IEA

Identifier: GO:0004835
Synonyms: tubulinyl-tyrosine ligase activity
Parent terms: is a acid-amino acid ligase activity; is a catalytic activity, acting on a protein
